ZNF354C (zinc finger protein 354C)
Homo sapiens, ChEA3, GTEx co-expression library

Content: the 300 genes whose expression follows the factor's most closely across GTEx samples

Co-expressed genes (300):
ICE1, ZNF501, MTX3, SOCS5, HCG11, PRIMPOL, ZNF112, ZNF322, CASP8AP2, ZNF347, ZBTB8A, ZNF32-AS2, LATS1, SMAD4, ZFP37, ZSCAN23, DNAJC13, ERCC6L2, ZNF197, SHPRH, PCDHGA6, GOPC, ZNF665, ZNF527, ZNF566,
ZKSCAN8, ZNF283, REV3L, KLHL20, ZEB1, LAMC1, BAZ1B, TTC21B, ZNF221, DTWD1, ZNF644, RFXAP, MBTPS2, CNTLN, ASH1L, TEAD1, USP45, STAG1, NPR2, PCDHGA7, ZNF568, FAT4, LRCH3, ZNF175, ZNF639,
TSTD2, CHD9, ZNF491, PCDHGB7, ZNF286B, ZNF225, ZNF343, MAGI2-AS3, ZNF70, ZNF879, RUNX1T1, ZXDA, KIAA1614, USP34, SPIN3, ZSCAN20, ZZZ3, ZNF699, PABPC5, RC3H2, ZNF502, HECTD2, GNPDA2, TAF1, LAMA4,
ATRX, ZNF454, TRIO, NEK9, RBFOX2, EVC, CEP120, ZNF337, FKBP7, FKTN, NUP54, PARVA, CLMP, ZSCAN21, SEC23A, SYDE1, CAPN7, KIRREL1, DIP2C, UTP23, PGBD1, MAP4K3, ZSCAN12, ZNF214, PCGF6,
PBRM1, LAMC1-AS1, COL6A1, PCDHGA4, ZNF790, TRIM32, VIRMA, FERMT2, PCDHGB3, SMARCE1, ZBTB38, EPC2, ZNF45, PCDH18, PAXIP1-AS2, ITGB1, FAM133B, CYP2U1, STXBP4, ANKRD13C, ATP8B2, POGLUT2, ZNF234, DNM3OS, PCDHGA5,
ANKRD28, ZNF507, TMX3, SMAD5, DDR2, HDX, NID1, ZCCHC4, PARD3B, PURA, ZFX, EVC2, SGCB, BDP1, VEZF1, PHC3, POLK, SETD7, COPE, CALU, ZNF354B, UBR1, BTBD7, ZFP30, TRPM7,
PCDHGB4, FBXO11, ZNF84, HSPG2, TCF12, FSTL1, NUP133, STX2, TAF2, BBS7, FGFR1, GPALPP1, C5orf24, CEP89, KIF7, IL6ST, GPX8, VGLL3, IRS1, TAS2R14, AXL, ALKBH8, ZNF397, PIK3CA, TIGD7,
GABPA, COL5A2, RPRD2, ADAMTSL1, PRR16, MBD5, TTC28, ZNF17, EHD2, SBF2, DHX29, TNPO1, MED13L, ANO6, CMIP, ACVR1, ZNF623, NID2, ZNF585A, BNC2, CPLANE1, AP1B1, KANK2, LYPLA2, SOS1,
AIDA, U2SURP, UBE2Q2P1, ZNF582, LINC00630, LATS2, REEP3, DPY19L4, CWC22, KRIT1, ARPC5L, EFR3A, DIXDC1, GAS6-DT, TRDMT1, ZNF532, ZNF280D, ZNF181, ZNF37A, FAM20B, LINC01376, ZNF286A, PXDN, ZNF614, CAV1,
TYW3, FBN1, RASSF8, SPART, BICC1, ARMC8, ATP6V0D1, OLFML3, UGDH-AS1, RYK, TRPC1, FZD7, PURB, ESYT2, ZNF333, ATP6V0B, BIVM, AFAP1, GPATCH8, RAB23, ABRAXAS1, KATNB1, VCL, UTP14C, COL6A2,
DEK, FHIP2A, KATNAL1, BOD1L1, ZNF660, TRAM2, DCBLD2, ZFPM2, ZNF268, ROCK1, BBS10, MED1, RSF1, ZNF880, KLHDC1, SPIN2A, BMPR1A, RECK, HEATR6, ARSJ, ZFP2, ADGRA2, RBM43, TOR1AIP1, ETAA1,
ARSK, TWSG1, CAVIN1, EFEMP2, ZNF148, ZNF71, ERC1, DUSP12, UBE2Q2, ZNF420, ZNF461, YY2, ZC3H7A, ROCK2, MTR, ZNF510, NR2C1, LRP1, DNAJC24, RIF1, TNRC6A, ZNF621, YTHDF3, CTDSP2, ADH5
